Organism: Homo sapiens
Source: DisGeNET, all sources
Class: Mental or Behavioral Dysfunction

Score below 0.1, mostly text-mined (12):
- SLC6A4 (solute carrier family 6 member 4)
- AMY1A (amylase alpha 1A)
- AMY1B (amylase alpha 1B)
- AMY1C (amylase alpha 1C)
- BDNF (brain derived neurotrophic factor)
- IL6 (interleukin 6)
- GRN (granulin precursor)
- NR3C1 (nuclear receptor subfamily 3 group C member 1)
- IFNG (interferon gamma)
- MAOA (monoamine oxidase A)
- SLC6A3 (solute carrier family 6 member 3)
- FOXP2 (forkhead box P2)

Disease: Emotional abuse
UMLS: C0730557
